Organism: Homo sapiens
Source: Probes & Drugs

Targets (7):
- ORAI3 (ORAI calcium release-activated calcium modulator 3): cellular pActivity 4.9
- TRPV2 (transient receptor potential cation channel subfamily V member 2): agonist
- TRPV6 (transient receptor potential cation channel subfamily V member 6): cellular pActivity 4.73
- ORAI1 (ORAI calcium release-activated calcium modulator 1): cellular pActivity 4.9
- TRPV1 (transient receptor potential cation channel subfamily V member 1): activator
- ORAI2 (ORAI calcium release-activated calcium modulator 2): cellular pActivity 4.9
- TRPV3 (transient receptor potential cation channel subfamily V member 3): activator; biochemical pActivity 4.15

Compound: diphenylboronic anhydride
